# C12orf60

Organism: Homo sapiens
Source: miEAA, miRTarBase mature

microRNAs (8):
hsa-miR-6867-5p, hsa-miR-5579-5p, hsa-miR-223-5p, hsa-miR-511-3p, hsa-miR-297, hsa-miR-335-5p, hsa-miR-567, hsa-miR-574-5p
